# purine-rich negative regulatory element binding (GO:0032422)

Organism: Mus musculus
Source: miEAA, GO Annotations indirect mature

microRNAs (7):
mmu-miR-466k, mmu-miR-466d-5p, mmu-miR-466i-5p, mmu-miR-466l-5p, mmu-miR-297a-5p, mmu-miR-340-5p, mmu-miR-26a-5p
